# GO2000678 negative regulation of transcription regulatory region dna binding

Organism: Homo sapiens
Source: miEAA, miRWalk GO mature

microRNAs (9):
- hsa-miR-148b-3p
- hsa-miR-335-5p
- hsa-miR-181a-5p
- hsa-miR-124-3p
- hsa-miR-375-3p
- hsa-miR-339-5p
- hsa-miR-128-3p
- hsa-miR-30b-5p
- hsa-miR-196b-5p
